# 90S preribosome (GO:0030686)

Organism: Drosophila melanogaster
Source: FlyEnrichr library GO Cellular Component 2018
Set type: genes annotated to a Gene Ontology cellular component

Genes (12):
- CG12288 (uncharacterized protein)
- CG5645 (uncharacterized protein)
- l(2)k09022 (lethal (2) k09022)
- Noc2 (Nucleolar complex protein 2)
- CG8461 (uncharacterized protein)
- CG2875 (uncharacterized protein)
- CG3594 (uncharacterized protein)
- l(3)72Dn (lethal (3) 72Dn)
- CG4554 (uncharacterized protein)
- Rlb1 (Rlb1)
- l(3)07882 (lethal (3) 07882)
- CG7728 (uncharacterized protein)
